Organism: Caenorhabditis elegans
Source: WormBase phenotype annotations

Genes whose perturbation gives this phenotype (21):
- B0261.5 (uncharacterized protein): (RNAi) WBPaper00029008
- B0261.6 (DUF4015 domain-containing protein;DUF4968 domain-containing protein): (RNAi) WBPaper00029008
- ced-9 (Apoptosis regulator ced-9): (allele) WBPaper00049178
- drr-2 (RRM domain-containing protein): (RNAi) WBPaper00036246
- eat-2 (Neuronal acetylcholine receptor subunit eat-2): (allele) WBPaper00029008
- eif-1 (SUI1 domain-containing protein): (allele) WBPaper00037125
- eif-2beta: (allele) WBPaper00035977; (RNAi) WBPaper00029008
- ife-2: (allele) WBPaper00029008
- ifg-1 (MIF4G domain-containing protein): (RNAi) WBPaper00029007; (RNAi) WBPaper00029008; (RNAi) WBPaper00039835
- let-363 (Target of rapamycin homolog): (RNAi) WBPaper00029008
- mars-1 (Methionine--tRNA ligase, cytoplasmic;tRNA-binding domain-containing protein): (RNAi) WBPaper00032521
- nsun-1 (26S rRNA (cytosine-C(5))-methyltransferase nsun-1): (RNAi) WBPaper00060738
- pars-2 (Anticodon-binding domain-containing protein;Proline--tRNA ligase;putative proline--tRNA ligase, mitochondrial): (RNAi) WBPaper00032521
- rab-10 (Ras-related protein Rab-10): (RNAi) WBPaper00036246
- rars-1 (putative arginine--tRNA ligase, cytoplasmic): (allele) WBPaper00032521; (RNAi) WBPaper00032521
- rpl-19 (Large ribosomal subunit protein eL19): (RNAi) WBPaper00029008
- rps-15 (Small ribosomal subunit protein uS19): (RNAi) WBPaper00029008
- rsks-1 (Ribosomal protein S6 kinase beta): (allele) WBPaper00029007; (allele) WBPaper00029008; (RNAi) WBPaper00036246
- sams-1 (putative S-adenosylmethionine synthase 1): (RNAi) WBPaper00036246
- T27F6.6 (Putative neutral sphingomyelinase): (RNAi) WBPaper00032521
- W07E6.5 (G_PROTEIN_RECEP_F2_4 domain-containing protein): (RNAi) WBPaper00060738

Further genes annotated to more specific terms (10):
elpc-1, lin-4, elpc-3, clk-1, F59G1.13, let-7, F59G1.10, tut-1, F59G1.12, F59G1.4

Phenotype: translation variant
Variations in the chemical reactions and pathways resulting in the formation of a protein, compared to control.
Identifier: WBPhenotype:0000121
Parent terms: is a protein expression variant; is a protein metabolism variant
Child terms with annotated genes: reduced translation initiation (1); polysome mRNA association variant (6); translation repression variant (6); translation rate reduced (4)
